long clavicles
Homo sapiens, Harmonizome dataset HPO Gene-Disease Associations

Increased length of the clavicles. (Human Phenotype Ontology, HP_0000890)

Link: http://compbio.charite.de/hpoweb/showterm?id=HP:0000890
Set type: phenotype
Association: gene-phenotype associations by mapping disease genes to disease phenotypes
Measurement: association by data aggregation

Genes (9):
CHRNG, COL11A1, HPGD, LBR, PCNT, RNU4ATAC, SETBP1, TBCE, TBX15
